Organism: Caenorhabditis elegans
Source: Gene Ontology annotations
Aspect: molecular function
Evidence codes: IBA biological aspect of ancestor; IDA direct assay; IEA electronic annotation; ISS sequence or structural similarity; NAS non-traceable author statement

Genes annotated directly (7):
- hda-3: enables, IEA; IBA; ISS PMID:9531533
- hda-1: enables, IDA PMID:12507426; IEA; IBA
- hda-11: enables, IEA; IBA
- hda-4: enables, IBA; ISS PMID:12054517
- sir-2.1: enables, IEA
- hda-2: enables, IEA; IBA; ISS PMID:9531533
- hda-10: enables, IBA; ISS PMID:11940660

Genes annotated directly: enables, IBA (4):
hda-6, hda-5, sir-2.2, sir-2.3

Complexes and other annotated entities (1):
- HDA2-SAEG-1-SAEG-2 histone deacetylase complex: enables, NAS PMID:21573134

Further genes annotated to more specific terms (2):
F43G6.17, sir-2.4

GO term: histone deacetylase activity
Removal of an acetyl group from a lysine residue in a histone.
Identifier: GO:0004407
Synonyms: histone deacetylase activity (NAD-independent)
Parent terms: is a protein lysine deacetylase activity; is a histone modifying activity
Child terms with annotated genes: histone deacetylase activity, NAD-dependent (2); histone H3K deacetylase activity (2); histone H4K deacetylase activity (1); histone deacetylase activity, hydrolytic mechanism (9)
